failure of blastocyst formation
Mus musculus, Mouse Genome Informatics, Mammalian Phenotype annotations of single-gene genotypes

inability to form a blastocyst from a solid ball of cells known as a morula

Identifier: MP:0012129
Synonyms: absent blastocyst
Parent terms: is a abnormal blastocyst formation

Genes whose perturbation gives this phenotype (25):
- Aatf (apoptosis antagonizing transcription factor): Aatf<Gt(pGT1.8geo)3Pgr>/Aatf<Gt(pGT1.8geo)3Pgr> PMID:11071758
- Brf1 (BRF1, RNA polymerase III transcription initiation factor 90 kDa subunit): Brf1<tm1.1Arte>/Brf1<tm1.1Arte> PMID:30858608
- Dhx37 (DEAH-box helicase 37): Dhx37<em1(IMPC)J>/Dhx37<em1(IMPC)J>
- Eif5b (eukaryotic translation initiation factor 5B): Eif5b<em1(IMPC)J>/Eif5b<em1(IMPC)J>
- Ltv1 (LTV1 ribosome biogenesis factor): Ltv1<em1(IMPC)J>/Ltv1<em1(IMPC)J>
- Mybbp1a (MYB binding protein (P160) 1a): Mybbp1a<tm1Fbla>/Mybbp1a<tm1Fbla> PMID:23056166
- Nsl1 (NSL1, MIS12 kinetochore complex component): Nsl1<em1(IMPC)J>/Nsl1<em1(IMPC)J>
- Orc6 (origin recognition complex, subunit 6): Orc6<em1(IMPC)J>/Orc6<em1(IMPC)J>
- Polr1a (polymerase (RNA) I polypeptide A): Polr1a<tm1b(EUCOMM)Hmgu>/Polr1a<tm1b(EUCOMM)Hmgu>
- Polr1d (polymerase (RNA) I polypeptide D): Polr1d<em1(IMPC)J>/Polr1d<em1(IMPC)J> PMID:33022126
- Pomt2 (protein-O-mannosyltransferase 2): Pomt2<tm1Sstr>/Pomt2<tm1Sstr> PMID:24297939
- Pop5 (processing of precursor 5, ribonuclease P/MRP family (S. cerevisiae)): Pop5<em1(IMPC)J>/Pop5<em1(IMPC)J>
- Prpf4b (pre-mRNA processing factor 4B): Prpf4b<em1(IMPC)J>/Prpf4b<em1(IMPC)J>
- Ranbp2 (RAN binding protein 2): Ranbp2<tm1.1(KOMP)Vlcg>/Ranbp2<tm1.1(KOMP)Vlcg>
- Rmp64 (ribonuclease MRP subunit p64): Nepro<tm1Tets>/Nepro<tm1Tets> PMID:26178919
- Sars1 (seryl-tRNA synthetase 1): Sars1<tm1.1(KOMP)Vlcg>/Sars1<tm1.1(KOMP)Vlcg>
- Snapc2 (small nuclear RNA activating complex, polypeptide 2): Snapc2<em1(IMPC)J>/Snapc2<em1(IMPC)J>
- Srfbp1 (serum response factor binding protein 1): Srfbp1<em1(IMPC)J>/Srfbp1<em1(IMPC)J>
- Srsf3 (serine and arginine-rich splicing factor 3): Srsf3<tm1.1Pjln>/Srsf3<tm1.1Pjln> PMID:10469594
- Taf1a (TATA-box binding protein associated factor, RNA polymerase I, A): Taf1a<em1(IMPC)Bay>/Taf1a<em1(IMPC)Bay>
- Ticrr (TOPBP1-interacting checkpoint and replication regulator): Ticrr<em1(IMPC)Bay>/Ticrr<em1(IMPC)Bay>
- Tmx2 (thioredoxin-related transmembrane protein 2): Tmx2<tm1.1(KOMP)Vlcg>/Tmx2<tm1.1(KOMP)Vlcg>
- Usp36 (ubiquitin specific peptidase 36): Usp36<Gt(EUCE00141e03)Hmgu>/Usp36<Gt(EUCE00141e03)Hmgu> PMID:29273634
- Zfp407 (zinc finger protein 407): Zfp407<em1(IMPC)J>/Zfp407<em1(IMPC)J>
- Zfp622 (zinc finger protein 622): Zfp622<em1(IMPC)J>/Zfp622<em1(IMPC)J>
